tendon cell differentiation
Mus musculus, Gene Ontology annotations

The process in which a relatively unspecialized cell acquires the specialized features of a tendon cell. Tendon cell are elongated fibrocytes in which the cytoplasm is stretched between the collagen fibres of the tendon. Tendon cells have a central cell nucleus with a prominent nucleolus, a well-developed rough endoplasmic reticulum, and are responsible for synthesis and turnover of tendon fibres and ground substance.

Identifier: GO:0035990
Synonyms: muscle attachment cell differentiation
Parent terms: is a cell differentiation; part of tendon formation
Aspect: biological process
Evidence codes: IMP mutant phenotype; ISO sequence orthology

Genes annotated directly (3):
- Bmp4 (bone morphogenetic protein 4): involved in, IMP PMID:20059955
- Mkx (mohawk homeobox): acts upstream of or within, IMP PMID:20696843 | involved in, ISO
- Scx (scleraxis scleraxis bHLH transcription factor): involved in, IMP PMID:17567668; IMP PMID:20059955
